positive regulation of extracellular exosome assembly
Homo sapiens, Gene Ontology annotations

Any process that activates or increases the frequency, rate or extent of extracellular vesicular exosome assembly.

Identifier: GO:1903553
Synonyms: up regulation of extracellular vesicular exosome assembly; up-regulation of extracellular vesicular exosome assembly; upregulation of extracellular vesicular exosome assembly
Parent terms: is a positive regulation of organelle assembly; is a regulation of extracellular exosome assembly
Regulates: positively regulates extracellular exosome assembly
Aspect: biological process
Evidence codes: IBA biological aspect of ancestor; IMP mutant phenotype

Genes annotated directly (4):
- SDCBP (syndecan binding protein): involved in, IMP PMID:22660413
- SDC1 (syndecan 1): involved in, IMP PMID:22660413; IBA
- SDC4 (syndecan 4): involved in, IMP PMID:22660413; IBA
- PDCD6IP (programmed cell death 6 interacting protein): involved in, IMP PMID:22660413
